NR2E3 human tf ARCHS4 coexpression
Homo sapiens, Enrichr library ARCHS4 TFs Coexp

Set type: genes whose expression correlates most with the named gene across public RNA-seq samples
Resource: http://amp.pharm.mssm.edu/archs4

Genes (299):
PFN1P6, PDE6H, RPL35AP26, MTND5P9, MTND5P24, HES6, ONECUT2, PCBP2, AL356289.1, SLFN12L, DYNLT4, AC010150.1, RP11-1217F2.9, GUCA1A, CD99L2, DSCAML1, GHRL, USH2A, BRD3OS, ZC3H6, AGAP1, EFHC1, CD99P1, IQCC, AC010547.9,
RP11-303G3.6, PRCD, RORB, VSX2, ATE1OSP, PCARE, UBE2J1, AC073415.2, CARTPT, TARM1, KCNV2, GABRR1, RP11-756A22.7, RP11-123K3.4, CNGB1, HTR1E, ABO, SULT1A3, GDPD1, PCBP4, BMS1P3, MGAM2, CACNA1F, DRD4, HNRNPA1P53,
RTBDN, CDHR1, GNRHR, SMIM31, CABP4, LASP1NB, RP11-23J9.7, RP11-77K12.5, RP11-64D22.5, DNM1P51, MTND4P6, KIZ, ZNF385A, SGIP1, ZKSCAN5, PDZK1P1, RP11-84A14.6, SKINT1L, CADPS, SEC16B, FAM47E, RP11-141C7.5, DNTT, HUNK, FIS1,
AC004383.3, RP11-381O7.3, ATXN3, SLC24A1, NPAP1, CLSTN2, RP11-484L7.2, RNF186, RHO, TULP1, IMPG1, RGS9BP, GNAT1, MID1, BTBD10P1, STRIP1, TFB1M, ZMYND19, RGR, AC005779.2, RP11-96C23.11, CHRNB4, CD79B, RP5-937E21.8, KCNJ14,
GNB3, ABCA4, ZNF519, GUCY2D, SAMD7, UTS2B, YAE1, AIPL1, RP4-635A23.3, DISC1, IMPG2, CTD-3066C23.1, PSMD7, KCNB1, C5orf67, CCDC157, CAPS2, ZNF354A, MT1XP1, PLCD4, LMO7DN, RP1L1, ESRRB, RP11-505K9.4, AC004381.8,
PTCHD3P1, RIMS2, RP11-382B18.5, FAM25G, HNRNPA1P49, SCAMP1, AC131097.4, OR2A1, RNASE4, ARR3, ANKRD33, CDKN1C, MTCYBP23, BMS1P2, ARHGAP28, FAM91A3P, ENPP7P4, NBPF1, ROM1, INSM2, BMS1P7, MUC22, DOC2B, PDE6G, RP11-141C7.2,
PARGP1, MALL, GUCA1C, DISP3, WNK3, HLA-L, NRL, RP11-261B23.2, OR2C3, TAS2R1, SCGB3A2, C3orf85, ORC2, PDCD6IPP2, RDH12, ZBTB45P1, TUSC2, MED8, C8orf58, PRSS51, GUCA1B, TAFA3, LRIT2, GLUD1P6, FBXL2,
MTND5P32, FAM25BP, PFN1P3, NBPF5P, RP11-343C2.9, PDE6A, RD3, LMOD1, RP11-403P17.5, NRBF2P5, ZNF117, RP1, PTCHD3, ATP1B3, RRN3P3, CDH12, CRX, RBP3, HNRNPA1P18, CPLX4, DEFB109A, AL023806.1, RP11-1221G12.2, MUC3A, MTCO1P1,
PDE6B, RP11-903H12.5, B4GALT7, RP11-574E24.3, RNASE11, PCDHA13, GNGT1, TMEM213, PDC, PMM2, ZNF672, UNC119, CTD-2104P17.1, C3orf62, RP11-343C2.7, OR2A9P, SETBP1, KRT18P52, SAG, RP5-1063M23.3, CCDC148, HMGB1P35, GTF2IP14, RP11-447H19.4, CTD-2547E10.6,
PCBP3, ZNF426, HDX, OVOS2P, BMS1P1, CTD-3236F5.1, PRPH2, ANO2, EPB41L4A, GPR179, TMEM98, SPTBN5, AC025263.3, GRK1, AC005281.1, HES5, RAX2, AC009487.6, UBE2Q2P6, CPLX3, XX-FW81066F1.2, NHLH1, SSTR2, PDXDC2P, MPP4,
CNGB3, NKX6-2, CNGA1, SLC1A7, NBDY, RP4-641G12.3, RP11-1223D19.2, RPL23AP21, ZNF518A, MTND5P19, HNRNPA1P7, MRPL40P1, RP11-426L16.10, AC027682.1, GPR107, RP11-134E15.1, GLB1L2, RLBP1, RDH8, RP11-495P10.10, MGST3, MAK, SSTR3, FEZF2, CEACAM20,
ZNF670-ZNF695, CTC-479C5.6, AC093724.2, CLHC1, CABP5, YTHDF3, TMEM108, HCN1, SETP14, KIAA1549, RS1, SORCS2, RP11-403I13.4, ZNF827, RP11-403I13.9, SRMP2, NOXO1, NUTM2E, AF011889.5, STK33, ABCG4, EGFLAM, AC007875.2, OLA1P3
